Gene list: Synthesis of PG
Species: Homo sapiens
Database: Harmonizome dataset Reactome Pathways 2024
Link: https://reactome.org/PathwayBrowser/#/R-HSA-1483148
Set type: pathway
Association: protein-pathway associations from curated pathways
Measurement: association by literature curation

Genes (8):
PGS1, PLD3, PLD1, PLD6, PLD2, DUSP23, CDS2, PLD4
